microRNA set: 1-alkylglycerophosphocholine O-acetyltransferase activity (GO:0047192)
Species: Mus musculus
Database: miEAA, GO Annotations indirect mature

microRNAs (2):
- mmu-miR-340-5p
- mmu-miR-149-5p
